Gene list: PE(22:2(13Z,16Z)/22:4(7Z,10Z,13Z,16Z))
Species: Homo sapiens
Database: Harmonizome dataset HMDB Metabolites of Enzymes
Link: http://www.hmdb.ca/metabolites/HMDB09570
Set type: metabolite
Association: protein-metabolite associations by manual literature curation
Measurement: association by literature curation

Genes (42):
PLSCR5, PEBP4, PLSCR2, PEMT, PLA2G5, ATP10A, CEPT1, PLA2G2E, PLD2, PLA2G12B, NAPEPLD, PLD4, ATP9A, PLA2G3, ATP11A, PLA2G2D, PLA2G2F, PLA2G10, PLA2G1B, ATP8B2, ATP8B1, PEBP1, ATP8A2, PLD1, PLTP,
PISD, ATP11B, PLSCR1, ATP11C, ATP8B4, PLA2G4A, PLSCR4, ATP10D, PLA2G4B, ATP8A1, PLSCR3, ATP8B3, PLD3, SELENOI, PLA2G6, ABHD4, ATP10B
